# platelet-type bleeding disorder 10

Organism: Xenopus tropicalis
Source: Alliance of Genome Resources disease annotations
Evidence codes: IEA electronic annotation

A blood platelet disease characterized by autosomal recessive inheritance of variable bleeding tendency, thrombocytopenia, giant platelets, and prolonged bleeding times that has material basis in homozygous or compound heterozygous mutation in the CD36 antigen gene on chromosome 7q21.

Associated genes (3):
- serpine1 (serpin peptidase inhibitor, clade E (nexin, plasminogen activator inhibitor type 1), member 1): marker via orthology, IEA based on SERPINE1 (Hsa)
- cd36l (CD36 molecule (thrombospondin receptor)-like): implicated via orthology, IEA based on CD36 (Hsa), Cd36 (Mmu)
- cd36 (CD36 molecule (CD36 blood group)): implicated via orthology, IEA based on CD36 (Hsa), Cd36 (Mmu)

Identifier: DOID:0111046
Synonyms: BDPLT10; CD36 Deficiency; platelet glycoprotein IV deficiency
Parent terms: is a autosomal recessive disease; is a blood platelet disease; is a Inherited Blood Coagulation Disease
